GO term: high-density lipoprotein particle binding
Species: Danio rerio
Database: Gene Ontology annotations
Description: Binding to high-density lipoprotein particle, a lipoprotein particle with a high density (typically 1.063-1.21 g/ml) and a diameter of 5-10 nm that contains APOAs and may contain APOCs and APOE.
Identifier: GO:0008035
Synonyms: HDL binding
Parent terms: is a lipoprotein particle binding
Aspect: molecular function
Evidence codes: ISS sequence or structural similarity

Genes annotated directly (1):
- apoa1a (apolipoprotein A1a): enables, ISS
